# K63-linked deubiquitinase activity (GO:0061578)

Organism: Homo sapiens
Source: miEAA, GO Annotations indirect mature

microRNAs (621):
hsa-miR-550a-3-5p, hsa-miR-6128, hsa-miR-193b-3p, hsa-miR-200c-5p, hsa-miR-4272, hsa-miR-6875-3p, hsa-miR-6868-3p, hsa-miR-3185, hsa-miR-4659b-3p, hsa-miR-548ah-3p, hsa-miR-5002-5p, hsa-miR-378a-5p, hsa-miR-140-3p, hsa-miR-548aq-3p, hsa-miR-5692c, hsa-miR-211-3p, hsa-miR-5589-5p, hsa-miR-3616-5p, hsa-miR-139-5p, hsa-miR-3622a-3p, hsa-miR-1245b-5p, hsa-miR-4436b-5p, hsa-miR-548as-5p, hsa-miR-4691-3p, hsa-miR-548o-3p,
hsa-miR-4633-5p, hsa-miR-3156-3p, hsa-miR-4310, hsa-miR-6831-5p, hsa-miR-6867-5p, hsa-miR-744-5p, hsa-miR-221-5p, hsa-miR-4749-5p, hsa-miR-596, hsa-miR-3679-3p, hsa-miR-1271-3p, hsa-miR-4712-3p, hsa-miR-8061, hsa-miR-5187-3p, hsa-miR-6782-5p, hsa-miR-4701-3p, hsa-miR-3622b-3p, hsa-miR-219a-1-3p, hsa-miR-6134, hsa-let-7f-5p, hsa-miR-144-3p, hsa-miR-19a-3p, hsa-miR-1236-3p, hsa-miR-126-5p, hsa-miR-654-5p,
hsa-miR-1250-3p, hsa-miR-941, hsa-miR-4659a-3p, hsa-miR-6787-3p, hsa-miR-208b-5p, hsa-miR-520a-5p, hsa-miR-3606-5p, hsa-miR-3614-3p, hsa-miR-3927-3p, hsa-miR-3667-3p, hsa-miR-1256, hsa-miR-4711-3p, hsa-miR-6825-5p, hsa-miR-6513-3p, hsa-miR-4786-5p, hsa-miR-6866-5p, hsa-miR-5189-3p, hsa-miR-1260b, hsa-miR-6085, hsa-miR-4255, hsa-miR-3140-5p, hsa-miR-449c-3p, hsa-miR-4652-3p, hsa-miR-3714, hsa-miR-2115-5p,
hsa-miR-6512-3p, hsa-miR-369-3p, hsa-miR-516b-3p, hsa-miR-122b-5p, hsa-miR-152-3p, hsa-miR-550a-5p, hsa-miR-208a-5p, hsa-miR-6826-3p, hsa-miR-6754-5p, hsa-miR-302c-5p, hsa-miR-6768-5p, hsa-miR-548ad-5p, hsa-miR-182-5p, hsa-miR-29a-3p, hsa-miR-5571-5p, hsa-miR-6766-5p, hsa-miR-5197-5p, hsa-miR-92a-3p, hsa-miR-3156-5p, hsa-miR-330-3p, hsa-miR-19a-5p, hsa-miR-6836-5p, hsa-miR-302e, hsa-miR-4695-3p, hsa-miR-575,
hsa-miR-22-5p, hsa-miR-302d-3p, hsa-miR-5692b, hsa-miR-6858-3p, hsa-miR-383-5p, hsa-miR-329-3p, hsa-miR-6718-5p, hsa-miR-3685, hsa-miR-4540, hsa-miR-3151-3p, hsa-miR-15b-5p, hsa-miR-1297, hsa-miR-1247-3p, hsa-miR-519a-5p, hsa-miR-30c-1-3p, hsa-miR-767-5p, hsa-miR-29c-3p, hsa-miR-4743-3p, hsa-miR-576-5p, hsa-miR-4667-3p, hsa-miR-409-3p, hsa-miR-4680-3p, hsa-miR-4319, hsa-miR-675-5p, hsa-miR-1303,
hsa-miR-526b-5p, hsa-miR-6855-5p, hsa-miR-192-5p, hsa-miR-922, hsa-miR-7977, hsa-miR-6873-5p, hsa-miR-498-5p, hsa-miR-3190-5p, hsa-miR-548aj-3p, hsa-miR-548k, hsa-miR-877-3p, hsa-miR-4732-3p, hsa-miR-4716-5p, hsa-miR-3121-5p, hsa-miR-548j-5p, hsa-miR-302b-3p, hsa-miR-34a-5p, hsa-miR-10b-5p, hsa-miR-30e-5p, hsa-miR-4742-5p, hsa-miR-887-5p, hsa-miR-513b-3p, hsa-miR-584-5p, hsa-miR-3125, hsa-miR-4728-3p,
hsa-miR-6781-3p, hsa-miR-2115-3p, hsa-miR-6072, hsa-miR-4429, hsa-miR-6507-3p, hsa-miR-513a-5p, hsa-miR-551b-5p, hsa-miR-4684-5p, hsa-miR-597-3p, hsa-miR-640, hsa-miR-125b-5p, hsa-miR-548bb-5p, hsa-miR-361-5p, hsa-miR-7157-5p, hsa-miR-4282, hsa-miR-8068, hsa-miR-30d-5p, hsa-miR-4755-3p, hsa-miR-196b-5p, hsa-miR-6756-5p, hsa-miR-190a-3p, hsa-miR-188-3p, hsa-miR-2681-5p, hsa-miR-3190-3p, hsa-miR-1199-5p,
hsa-miR-6799-5p, hsa-miR-10a-5p, hsa-miR-4768-5p, hsa-miR-573, hsa-miR-215-5p, hsa-miR-7111-5p, hsa-miR-548au-5p, hsa-miR-4701-5p, hsa-miR-19b-3p, hsa-miR-6817-3p, hsa-miR-3978, hsa-miR-4760-5p, hsa-miR-4465, hsa-miR-9-3p, hsa-miR-222-3p, hsa-miR-6890-3p, hsa-miR-4651, hsa-miR-522-5p, hsa-miR-500a-5p, hsa-miR-4263, hsa-miR-298, hsa-miR-4727-3p, hsa-miR-7161-3p, hsa-miR-548i, hsa-miR-520c-3p,
hsa-miR-508-5p, hsa-miR-23b-3p, hsa-miR-6751-3p, hsa-miR-3184-3p, hsa-miR-3941, hsa-miR-664b-5p, hsa-miR-4301, hsa-miR-204-5p, hsa-miR-4421, hsa-miR-548b-5p, hsa-miR-320a-3p, hsa-miR-6785-5p, hsa-miR-196a-5p, hsa-miR-548j-3p, hsa-miR-6513-5p, hsa-miR-3120-3p, hsa-miR-3928-5p, hsa-miR-30a-5p, hsa-miR-548x-3p, hsa-miR-148b-3p, hsa-miR-520a-3p, hsa-miR-4777-5p, hsa-miR-373-5p, hsa-miR-520g-3p, hsa-miR-339-5p,
hsa-miR-6845-3p, hsa-miR-140-5p, hsa-miR-4433a-3p, hsa-miR-30b-5p, hsa-miR-8086, hsa-miR-4706, hsa-miR-101-3p, hsa-miR-4514, hsa-miR-3142, hsa-miR-3689d, hsa-miR-6848-3p, hsa-miR-221-3p, hsa-miR-6809-3p, hsa-miR-670-5p, hsa-miR-766-5p, hsa-miR-583, hsa-miR-559, hsa-miR-526a-5p, hsa-miR-661, hsa-miR-548ab, hsa-miR-548ap-5p, hsa-miR-186-5p, hsa-miR-7847-3p, hsa-miR-518e-5p, hsa-miR-548n,
hsa-miR-3973, hsa-miR-371b-5p, hsa-miR-6864-3p, hsa-miR-4528, hsa-miR-6818-5p, hsa-miR-7162-3p, hsa-miR-6859-5p, hsa-miR-548aq-5p, hsa-miR-3122, hsa-miR-203b-5p, hsa-miR-3126-3p, hsa-miR-8054, hsa-miR-18a-5p, hsa-miR-4677-5p, hsa-miR-586, hsa-miR-6833-3p, hsa-miR-4312, hsa-miR-7705, hsa-miR-548w, hsa-miR-6774-5p, hsa-miR-182-3p, hsa-miR-921, hsa-miR-635, hsa-miR-518d-5p, hsa-miR-6806-3p,
hsa-miR-4760-3p, hsa-miR-192-3p, hsa-miR-1323, hsa-miR-5692a, hsa-miR-302a-3p, hsa-let-7a-5p, hsa-miR-7154-3p, hsa-miR-6738-3p, hsa-miR-219a-2-3p, hsa-miR-4751, hsa-miR-27b-3p, hsa-miR-4441, hsa-miR-3688-3p, hsa-miR-4782-3p, hsa-miR-520h, hsa-miR-4270, hsa-miR-362-3p, hsa-miR-1237-3p, hsa-miR-4466, hsa-miR-6813-5p, hsa-miR-548s, hsa-miR-27a-3p, hsa-miR-432-5p, hsa-miR-6132, hsa-let-7e-5p,
hsa-miR-31-5p, hsa-miR-497-5p, hsa-miR-127-5p, hsa-miR-141-5p, hsa-miR-3145-3p, hsa-miR-6795-3p, hsa-miR-758-5p, hsa-miR-4753-3p, hsa-miR-3160-3p, hsa-miR-1909-3p, hsa-miR-26b-5p, hsa-miR-6507-5p, hsa-miR-374a-5p, hsa-miR-605-5p, hsa-miR-548o-5p, hsa-miR-1200, hsa-miR-6776-5p, hsa-miR-6838-3p, hsa-miR-1255b-2-3p, hsa-miR-4781-3p, hsa-miR-20a-5p, hsa-miR-875-3p, hsa-miR-6740-3p, hsa-miR-193b-5p, hsa-miR-6885-3p,
hsa-miR-3913-5p, hsa-miR-548p, hsa-miR-6744-3p, hsa-miR-4455, hsa-miR-511-3p, hsa-miR-548c-5p, hsa-miR-1294, hsa-miR-6736-3p, hsa-miR-2682-3p, hsa-miR-372-5p, hsa-miR-4297, hsa-miR-373-3p, hsa-miR-4273, hsa-miR-6131, hsa-miR-183-5p, hsa-miR-526b-3p, hsa-miR-544b, hsa-miR-6818-3p, hsa-miR-519b-5p, hsa-miR-3116, hsa-miR-152-5p, hsa-miR-1277-5p, hsa-miR-3692-5p, hsa-miR-708-5p, hsa-miR-5682,
hsa-miR-106a-5p, hsa-miR-548v, hsa-miR-5580-3p, hsa-miR-520d-5p, hsa-miR-3926, hsa-miR-93-5p, hsa-miR-505-3p, hsa-miR-6870-5p, hsa-miR-4764-5p, hsa-miR-4729, hsa-miR-524-5p, hsa-let-7b-5p, hsa-miR-650, hsa-miR-548ae-5p, hsa-miR-1299, hsa-miR-888-5p, hsa-miR-7975, hsa-miR-29b-3p, hsa-miR-567, hsa-miR-4772-5p, hsa-miR-7106-5p, hsa-miR-4460, hsa-miR-519c-5p, hsa-miR-3916, hsa-miR-3174,
hsa-miR-4670-3p, hsa-miR-4537, hsa-miR-17-5p, hsa-miR-4316, hsa-miR-1248, hsa-miR-320b, hsa-miR-223-5p, hsa-miR-4727-5p, hsa-miR-4676-5p, hsa-miR-7156-5p, hsa-miR-3662, hsa-miR-26a-5p, hsa-miR-1321, hsa-miR-6807-5p, hsa-miR-3691-3p, hsa-miR-519d-3p, hsa-miR-1238-3p, hsa-miR-377-3p, hsa-miR-548a-5p, hsa-miR-24-3p, hsa-miR-2116-5p, hsa-miR-548y, hsa-miR-1283, hsa-miR-548ae-3p, hsa-miR-520c-5p,
hsa-miR-142-3p, hsa-miR-548t-5p, hsa-miR-885-3p, hsa-miR-20b-5p, hsa-miR-377-5p, hsa-miR-6715b-5p, hsa-miR-302c-3p, hsa-miR-153-5p, hsa-miR-2392, hsa-miR-4699-5p, hsa-miR-4650-3p, hsa-miR-33a-3p, hsa-miR-580-5p, hsa-miR-1264, hsa-miR-616-5p, hsa-miR-6849-3p, hsa-miR-6754-3p, hsa-miR-30c-2-3p, hsa-miR-548ak, hsa-miR-16-5p, hsa-miR-297, hsa-miR-520b-3p, hsa-miR-4756-5p, hsa-miR-6873-3p, hsa-miR-3187-3p,
hsa-miR-206, hsa-miR-4790-3p, hsa-miR-6887-5p, hsa-miR-6077, hsa-miR-766-3p, hsa-miR-6765-3p, hsa-miR-548d-5p, hsa-miR-3672, hsa-miR-486-3p, hsa-miR-6817-5p, hsa-miR-5700, hsa-miR-7-5p, hsa-miR-4435, hsa-miR-6883-5p, hsa-miR-3163, hsa-miR-4768-3p, hsa-miR-1288-5p, hsa-miR-8069, hsa-miR-23c, hsa-miR-523-5p, hsa-miR-548am-5p, hsa-miR-769-5p, hsa-miR-3170, hsa-miR-4692, hsa-miR-371a-5p,
hsa-miR-6720-5p, hsa-miR-6757-3p, hsa-miR-6509-3p, hsa-miR-324-5p, hsa-miR-4776-3p, hsa-miR-520e-3p, hsa-miR-106b-5p, hsa-miR-4789-5p, hsa-miR-4269, hsa-miR-4723-5p, hsa-miR-21-5p, hsa-miR-4799-5p, hsa-miR-6788-5p, hsa-miR-548an, hsa-miR-6736-5p, hsa-miR-190b-5p, hsa-miR-149-3p, hsa-miR-7110-3p, hsa-miR-4739, hsa-miR-130b-3p, hsa-miR-942-5p, hsa-miR-6890-5p, hsa-miR-30c-5p, hsa-miR-219b-3p, hsa-miR-6795-5p,
hsa-miR-3663-5p, hsa-miR-328-3p, hsa-miR-5694, hsa-miR-4731-5p, hsa-miR-372-3p, hsa-miR-765, hsa-miR-588, hsa-miR-6851-5p, hsa-miR-548h-5p, hsa-miR-4709-3p, hsa-miR-1-3p, hsa-miR-548am-3p, hsa-miR-384, hsa-miR-3678-3p, hsa-let-7g-5p, hsa-miR-608, hsa-miR-6516-5p, hsa-miR-15a-5p, hsa-miR-6895-3p, hsa-miR-520g-5p, hsa-miR-5011-5p, hsa-miR-4442, hsa-miR-5581-5p, hsa-miR-5093, hsa-miR-7162-5p,
hsa-miR-4789-3p, hsa-miR-655-3p, hsa-miR-4714-3p, hsa-let-7d-5p, hsa-miR-518f-5p, hsa-miR-181a-2-3p, hsa-miR-374b-5p, hsa-miR-6871-3p, hsa-miR-4782-5p, hsa-miR-5698, hsa-miR-1180-3p, hsa-miR-548av-5p, hsa-miR-603, hsa-miR-5680, hsa-miR-4796-3p, hsa-miR-3157-5p, hsa-miR-3675-5p, hsa-miR-155-3p, hsa-miR-6079, hsa-miR-451b, hsa-miR-195-5p, hsa-let-7c-5p, hsa-miR-6086, hsa-miR-548ar-5p, hsa-miR-320d,
hsa-miR-378j, hsa-miR-450a-1-3p, hsa-miR-570-3p, hsa-miR-550a-3p, hsa-miR-552-5p, hsa-miR-1273h-3p, hsa-miR-2278, hsa-miR-218-2-3p, hsa-miR-4769-3p, hsa-miR-548az-5p, hsa-miR-202-3p, hsa-miR-6741-5p, hsa-miR-3658, hsa-miR-98-5p, hsa-miR-6882-5p, hsa-miR-642a-3p, hsa-miR-1298-3p, hsa-miR-885-5p, hsa-miR-643, hsa-miR-103a-3p, hsa-miR-642b-3p, hsa-miR-125a-5p, hsa-miR-1262, hsa-miR-1193, hsa-miR-130b-5p,
hsa-miR-181a-5p, hsa-miR-3139, hsa-let-7i-5p, hsa-miR-4772-3p, hsa-miR-374c-5p, hsa-miR-362-5p, hsa-miR-28-5p, hsa-miR-5699-3p, hsa-miR-190a-5p, hsa-miR-516a-3p, hsa-miR-574-5p, hsa-miR-516b-5p, hsa-miR-676-5p, hsa-miR-5571-3p, hsa-miR-4735-5p, hsa-miR-130a-5p, hsa-miR-3646, hsa-miR-335-3p, hsa-miR-6511a-5p, hsa-miR-548l, hsa-miR-1910-3p, hsa-miR-6722-3p, hsa-miR-6804-5p, hsa-miR-6733-3p, hsa-miR-18a-3p,
hsa-miR-541-3p, hsa-miR-3612, hsa-miR-4635, hsa-miR-6843-3p, hsa-miR-412-3p, hsa-miR-6837-3p, hsa-miR-4757-5p, hsa-miR-4489, hsa-miR-593-3p, hsa-miR-670-3p, hsa-miR-548ay-5p, hsa-miR-4443, hsa-miR-320c, hsa-miR-148a-3p, hsa-miR-6505-5p, hsa-miR-3160-5p, hsa-miR-4728-5p, hsa-miR-4500, hsa-miR-520f-3p, hsa-miR-4458, hsa-miR-613, hsa-miR-382-5p, hsa-miR-6891-3p, hsa-miR-5001-3p, hsa-miR-181b-5p,
hsa-miR-5706, hsa-miR-550b-2-5p, hsa-miR-6732-3p, hsa-miR-455-3p, hsa-miR-5582-3p, hsa-miR-6839-5p, hsa-miR-4693-3p, hsa-miR-6073, hsa-miR-197-3p, hsa-miR-1304-3p, hsa-miR-6887-3p, hsa-miR-8485, hsa-miR-877-5p, hsa-miR-6739-3p, hsa-miR-6499-3p, hsa-miR-659-5p, hsa-miR-23a-3p, hsa-miR-4778-3p, hsa-miR-891b, hsa-miR-8073, hsa-miR-520d-3p
